Organism: Homo sapiens
Source: miEAA, GO Annotations indirect mature

microRNAs (699):
hsa-let-7a-5p, hsa-let-7b-5p, hsa-let-7c-3p, hsa-let-7c-5p, hsa-miR-1-3p, hsa-miR-100-5p, hsa-miR-103a-3p, hsa-miR-105-5p, hsa-miR-106a-5p, hsa-miR-106b-5p, hsa-miR-10a-5p, hsa-miR-10b-5p, hsa-miR-1184, hsa-miR-1197, hsa-miR-1199-5p, hsa-miR-1205, hsa-miR-1207-5p, hsa-miR-122-3p, hsa-miR-122-5p, hsa-miR-1225-3p, hsa-miR-1228-3p, hsa-miR-122b-5p, hsa-miR-1233-3p, hsa-miR-1234-3p, hsa-miR-1236-5p,
hsa-miR-1237-3p, hsa-miR-124-3p, hsa-miR-1245b-5p, hsa-miR-1247-3p, hsa-miR-1256, hsa-miR-125b-5p, hsa-miR-1264, hsa-miR-1270, hsa-miR-1272, hsa-miR-1273h-5p, hsa-miR-1277-5p, hsa-miR-128-3p, hsa-miR-1281, hsa-miR-1284, hsa-miR-1285-3p, hsa-miR-1289, hsa-miR-129-5p, hsa-miR-1292-3p, hsa-miR-1293, hsa-miR-1296-3p, hsa-miR-1299, hsa-miR-1304-3p, hsa-miR-1305, hsa-miR-1307-3p, hsa-miR-1321,
hsa-miR-1322, hsa-miR-1323, hsa-miR-1324, hsa-miR-133a-3p, hsa-miR-133b, hsa-miR-134-5p, hsa-miR-1343-3p, hsa-miR-1343-5p, hsa-miR-135a-5p, hsa-miR-136-3p, hsa-miR-136-5p, hsa-miR-137-3p, hsa-miR-140-3p, hsa-miR-141-5p, hsa-miR-142-5p, hsa-miR-143-3p, hsa-miR-1468-3p, hsa-miR-146a-3p, hsa-miR-148b-3p, hsa-miR-149-3p, hsa-miR-150-5p, hsa-miR-151a-3p, hsa-miR-151a-5p, hsa-miR-151b, hsa-miR-1537-5p,
hsa-miR-1538, hsa-miR-1587, hsa-miR-16-5p, hsa-miR-17-3p, hsa-miR-17-5p, hsa-miR-181d-3p, hsa-miR-182-5p, hsa-miR-1825, hsa-miR-1827, hsa-miR-183-5p, hsa-miR-185-3p, hsa-miR-185-5p, hsa-miR-186-3p, hsa-miR-186-5p, hsa-miR-188-3p, hsa-miR-18b-3p, hsa-miR-1909-3p, hsa-miR-190a-3p, hsa-miR-1910-3p, hsa-miR-192-3p, hsa-miR-192-5p, hsa-miR-194-5p, hsa-miR-196a-3p, hsa-miR-196a-5p, hsa-miR-196b-5p,
hsa-miR-197-3p, hsa-miR-1976, hsa-miR-199a-5p, hsa-miR-199b-5p, hsa-miR-19a-3p, hsa-miR-19b-3p, hsa-miR-204-3p, hsa-miR-204-5p, hsa-miR-20a-5p, hsa-miR-20b-3p, hsa-miR-20b-5p, hsa-miR-21-5p, hsa-miR-210-3p, hsa-miR-211-3p, hsa-miR-211-5p, hsa-miR-2114-5p, hsa-miR-214-3p, hsa-miR-216a-3p, hsa-miR-218-5p, hsa-miR-221-3p, hsa-miR-221-5p, hsa-miR-2276-3p, hsa-miR-2276-5p, hsa-miR-2355-3p, hsa-miR-23a-3p,
hsa-miR-23a-5p, hsa-miR-23b-3p, hsa-miR-23b-5p, hsa-miR-24-3p, hsa-miR-2467-3p, hsa-miR-2467-5p, hsa-miR-26b-5p, hsa-miR-27a-3p, hsa-miR-27b-3p, hsa-miR-27b-5p, hsa-miR-296-3p, hsa-miR-298, hsa-miR-29a-5p, hsa-miR-300, hsa-miR-302a-3p, hsa-miR-302b-3p, hsa-miR-302c-3p, hsa-miR-302d-3p, hsa-miR-302e, hsa-miR-3065-3p, hsa-miR-3074-5p, hsa-miR-30a-5p, hsa-miR-30b-3p, hsa-miR-3118, hsa-miR-3121-5p,
hsa-miR-3122, hsa-miR-3124-3p, hsa-miR-3126-3p, hsa-miR-3128, hsa-miR-3130-3p, hsa-miR-3134, hsa-miR-3135a, hsa-miR-3142, hsa-miR-3148, hsa-miR-3150a-3p, hsa-miR-3150b-3p, hsa-miR-3151-5p, hsa-miR-3152-5p, hsa-miR-3155a, hsa-miR-3155b, hsa-miR-3158-5p, hsa-miR-3160-5p, hsa-miR-3161, hsa-miR-3163, hsa-miR-3166, hsa-miR-3171, hsa-miR-3174, hsa-miR-3175, hsa-miR-3177-5p, hsa-miR-3179,
hsa-miR-3180-5p, hsa-miR-3183, hsa-miR-3187-3p, hsa-miR-3187-5p, hsa-miR-3188, hsa-miR-3191-3p, hsa-miR-3198, hsa-miR-3199, hsa-miR-320a-3p, hsa-miR-323a-5p, hsa-miR-329-3p, hsa-miR-329-5p, hsa-miR-335-5p, hsa-miR-339-5p, hsa-miR-33a-5p, hsa-miR-340-5p, hsa-miR-342-3p, hsa-miR-34a-5p, hsa-miR-34c-5p, hsa-miR-3529-3p, hsa-miR-3606-3p, hsa-miR-3606-5p, hsa-miR-3613-3p, hsa-miR-3616-3p, hsa-miR-3619-5p,
hsa-miR-362-3p, hsa-miR-3620-3p, hsa-miR-3620-5p, hsa-miR-3622a-5p, hsa-miR-3622b-5p, hsa-miR-363-5p, hsa-miR-365a-5p, hsa-miR-365b-5p, hsa-miR-3661, hsa-miR-3662, hsa-miR-3663-3p, hsa-miR-3664-3p, hsa-miR-3667-3p, hsa-miR-3671, hsa-miR-3678-3p, hsa-miR-3681-3p, hsa-miR-3682-5p, hsa-miR-3685, hsa-miR-3688-3p, hsa-miR-3689a-3p, hsa-miR-3689a-5p, hsa-miR-3689b-3p, hsa-miR-3689b-5p, hsa-miR-3689c, hsa-miR-3689d,
hsa-miR-3689e, hsa-miR-3689f, hsa-miR-3692-3p, hsa-miR-371a-5p, hsa-miR-371b-5p, hsa-miR-372-3p, hsa-miR-372-5p, hsa-miR-373-3p, hsa-miR-373-5p, hsa-miR-375-3p, hsa-miR-377-3p, hsa-miR-377-5p, hsa-miR-379-3p, hsa-miR-381-3p, hsa-miR-382-5p, hsa-miR-384, hsa-miR-3908, hsa-miR-3913-5p, hsa-miR-3914, hsa-miR-3922-5p, hsa-miR-3924, hsa-miR-3934-5p, hsa-miR-3941, hsa-miR-3943, hsa-miR-3975,
hsa-miR-3976, hsa-miR-3977, hsa-miR-3978, hsa-miR-410-3p, hsa-miR-411-3p, hsa-miR-411-5p, hsa-miR-421, hsa-miR-423-5p, hsa-miR-4252, hsa-miR-4257, hsa-miR-4263, hsa-miR-4267, hsa-miR-4270, hsa-miR-4279, hsa-miR-4282, hsa-miR-4283, hsa-miR-4284, hsa-miR-4285, hsa-miR-4286, hsa-miR-4287, hsa-miR-4293, hsa-miR-4294, hsa-miR-4299, hsa-miR-4302, hsa-miR-4306,
hsa-miR-4309, hsa-miR-4310, hsa-miR-4313, hsa-miR-4316, hsa-miR-4329, hsa-miR-433-3p, hsa-miR-4418, hsa-miR-4421, hsa-miR-4423-3p, hsa-miR-4426, hsa-miR-4433a-3p, hsa-miR-4433a-5p, hsa-miR-4435, hsa-miR-4436b-3p, hsa-miR-4437, hsa-miR-4438, hsa-miR-4441, hsa-miR-4448, hsa-miR-4453, hsa-miR-4463, hsa-miR-4464, hsa-miR-4469, hsa-miR-4471, hsa-miR-4474-5p, hsa-miR-4475,
hsa-miR-4477a, hsa-miR-4480, hsa-miR-4481, hsa-miR-4483, hsa-miR-4489, hsa-miR-4490, hsa-miR-4499, hsa-miR-449a, hsa-miR-449b-5p, hsa-miR-4504, hsa-miR-4509, hsa-miR-450a-1-3p, hsa-miR-4510, hsa-miR-4514, hsa-miR-4524a-3p, hsa-miR-4524b-3p, hsa-miR-4530, hsa-miR-4534, hsa-miR-4537, hsa-miR-4538, hsa-miR-455-3p, hsa-miR-4632-3p, hsa-miR-4632-5p, hsa-miR-4638-5p, hsa-miR-4639-5p,
hsa-miR-4640-3p, hsa-miR-4644, hsa-miR-4646-5p, hsa-miR-4647, hsa-miR-4649-3p, hsa-miR-4655-5p, hsa-miR-4659a-3p, hsa-miR-4659b-3p, hsa-miR-4662a-3p, hsa-miR-4662a-5p, hsa-miR-4662b, hsa-miR-4666a-5p, hsa-miR-4668-3p, hsa-miR-4668-5p, hsa-miR-4672, hsa-miR-4674, hsa-miR-4683, hsa-miR-4685-3p, hsa-miR-4688, hsa-miR-4691-5p, hsa-miR-4692, hsa-miR-4694-3p, hsa-miR-4695-5p, hsa-miR-4697-3p, hsa-miR-4699-3p,
hsa-miR-4701-5p, hsa-miR-4707-3p, hsa-miR-4708-3p, hsa-miR-4708-5p, hsa-miR-4709-5p, hsa-miR-4710, hsa-miR-4711-5p, hsa-miR-4714-3p, hsa-miR-4716-5p, hsa-miR-4718, hsa-miR-4719, hsa-miR-4720-5p, hsa-miR-4722-3p, hsa-miR-4722-5p, hsa-miR-4723-3p, hsa-miR-4724-5p, hsa-miR-4728-5p, hsa-miR-4731-3p, hsa-miR-4731-5p, hsa-miR-4733-5p, hsa-miR-4739, hsa-miR-4745-3p, hsa-miR-4745-5p, hsa-miR-4746-3p, hsa-miR-4747-5p,
hsa-miR-4748, hsa-miR-4755-3p, hsa-miR-4755-5p, hsa-miR-4756-5p, hsa-miR-4759, hsa-miR-4761-5p, hsa-miR-4763-3p, hsa-miR-4765, hsa-miR-4766-5p, hsa-miR-4768-3p, hsa-miR-4768-5p, hsa-miR-4770, hsa-miR-4774-5p, hsa-miR-4775, hsa-miR-4778-3p, hsa-miR-4779, hsa-miR-4780, hsa-miR-4781-3p, hsa-miR-4784, hsa-miR-4789-3p, hsa-miR-4789-5p, hsa-miR-4793-3p, hsa-miR-4795-5p, hsa-miR-4797-5p, hsa-miR-4799-3p,
hsa-miR-4801, hsa-miR-4803, hsa-miR-484, hsa-miR-485-5p, hsa-miR-486-3p, hsa-miR-491-5p, hsa-miR-494-3p, hsa-miR-498-5p, hsa-miR-4999-5p, hsa-miR-5000-5p, hsa-miR-5006-3p, hsa-miR-5008-5p, hsa-miR-500a-5p, hsa-miR-500b-3p, hsa-miR-501-5p, hsa-miR-5011-5p, hsa-miR-507, hsa-miR-508-5p, hsa-miR-5088-3p, hsa-miR-5089-5p, hsa-miR-509-3-5p, hsa-miR-509-5p, hsa-miR-510-3p, hsa-miR-510-5p, hsa-miR-511-3p,
hsa-miR-512-3p, hsa-miR-513a-3p, hsa-miR-513a-5p, hsa-miR-513b-3p, hsa-miR-513c-3p, hsa-miR-513c-5p, hsa-miR-514b-5p, hsa-miR-515-5p, hsa-miR-5189-5p, hsa-miR-5196-5p, hsa-miR-5197-5p, hsa-miR-519d-3p, hsa-miR-519d-5p, hsa-miR-519e-5p, hsa-miR-520a-3p, hsa-miR-520b-3p, hsa-miR-520c-3p, hsa-miR-520d-3p, hsa-miR-520e-3p, hsa-miR-520g-3p, hsa-miR-520h, hsa-miR-526b-3p, hsa-miR-532-3p, hsa-miR-544a, hsa-miR-548aa,
hsa-miR-548aj-5p, hsa-miR-548ap-3p, hsa-miR-548as-3p, hsa-miR-548at-3p, hsa-miR-548au-3p, hsa-miR-548aw, hsa-miR-548ay-3p, hsa-miR-548c-3p, hsa-miR-548e-5p, hsa-miR-548f-5p, hsa-miR-548g-5p, hsa-miR-548o-3p, hsa-miR-548s, hsa-miR-548t-3p, hsa-miR-548x-5p, hsa-miR-549a-3p, hsa-miR-552-3p, hsa-miR-556-5p, hsa-miR-557, hsa-miR-5571-3p, hsa-miR-5571-5p, hsa-miR-5580-3p, hsa-miR-5582-5p, hsa-miR-5584-5p, hsa-miR-5585-3p,
hsa-miR-5586-3p, hsa-miR-5588-3p, hsa-miR-5588-5p, hsa-miR-5589-3p, hsa-miR-5589-5p, hsa-miR-5590-3p, hsa-miR-561-5p, hsa-miR-5680, hsa-miR-5690, hsa-miR-5693, hsa-miR-5695, hsa-miR-5699-3p, hsa-miR-5699-5p, hsa-miR-5702, hsa-miR-579-3p, hsa-miR-582-3p, hsa-miR-588, hsa-miR-590-3p, hsa-miR-593-5p, hsa-miR-596, hsa-miR-599, hsa-miR-603, hsa-miR-607, hsa-miR-6072, hsa-miR-6074,
hsa-miR-6079, hsa-miR-6083, hsa-miR-6086, hsa-miR-6088, hsa-miR-6089, hsa-miR-612, hsa-miR-6124, hsa-miR-6127, hsa-miR-6128, hsa-miR-6129, hsa-miR-6130, hsa-miR-6133, hsa-miR-615-3p, hsa-miR-616-5p, hsa-miR-619-5p, hsa-miR-620, hsa-miR-623, hsa-miR-624-3p, hsa-miR-627-3p, hsa-miR-629-3p, hsa-miR-631, hsa-miR-642a-5p, hsa-miR-6499-3p, hsa-miR-6504-3p, hsa-miR-6506-5p,
hsa-miR-6507-3p, hsa-miR-6511a-5p, hsa-miR-6511b-5p, hsa-miR-6512-3p, hsa-miR-6513-5p, hsa-miR-6514-5p, hsa-miR-6516-3p, hsa-miR-6516-5p, hsa-miR-657, hsa-miR-658, hsa-miR-660-3p, hsa-miR-661, hsa-miR-664b-3p, hsa-miR-665, hsa-miR-670-3p, hsa-miR-671-5p, hsa-miR-6715a-3p, hsa-miR-6716-5p, hsa-miR-6720-3p, hsa-miR-6720-5p, hsa-miR-6721-5p, hsa-miR-6722-3p, hsa-miR-6727-3p, hsa-miR-6731-5p, hsa-miR-6734-3p,
hsa-miR-6735-5p, hsa-miR-6740-5p, hsa-miR-6741-3p, hsa-miR-6742-3p, hsa-miR-6745, hsa-miR-6746-5p, hsa-miR-6747-3p, hsa-miR-6748-3p, hsa-miR-6748-5p, hsa-miR-6749-3p, hsa-miR-6751-3p, hsa-miR-6752-3p, hsa-miR-6754-5p, hsa-miR-6756-5p, hsa-miR-6757-3p, hsa-miR-6758-5p, hsa-miR-676-3p, hsa-miR-6760-5p, hsa-miR-6763-5p, hsa-miR-6766-5p, hsa-miR-6768-5p, hsa-miR-6769a-3p, hsa-miR-6769b-3p, hsa-miR-6771-5p, hsa-miR-6776-3p,
hsa-miR-6778-3p, hsa-miR-6779-5p, hsa-miR-6780a-3p, hsa-miR-6780a-5p, hsa-miR-6780b-3p, hsa-miR-6782-3p, hsa-miR-6783-3p, hsa-miR-6785-3p, hsa-miR-6785-5p, hsa-miR-6787-3p, hsa-miR-6791-3p, hsa-miR-6792-3p, hsa-miR-6793-3p, hsa-miR-6795-3p, hsa-miR-6799-5p, hsa-miR-6801-3p, hsa-miR-6801-5p, hsa-miR-6803-3p, hsa-miR-6807-5p, hsa-miR-6808-5p, hsa-miR-6810-3p, hsa-miR-6811-5p, hsa-miR-6817-3p, hsa-miR-6822-3p, hsa-miR-6823-3p,
hsa-miR-6823-5p, hsa-miR-6825-5p, hsa-miR-6826-3p, hsa-miR-6827-5p, hsa-miR-6828-5p, hsa-miR-6829-3p, hsa-miR-6830-5p, hsa-miR-6832-5p, hsa-miR-6833-3p, hsa-miR-6836-3p, hsa-miR-6843-3p, hsa-miR-6845-3p, hsa-miR-6846-3p, hsa-miR-6847-5p, hsa-miR-6848-3p, hsa-miR-6849-3p, hsa-miR-6851-3p, hsa-miR-6851-5p, hsa-miR-6852-5p, hsa-miR-6856-5p, hsa-miR-6857-3p, hsa-miR-6860, hsa-miR-6864-5p, hsa-miR-6867-3p, hsa-miR-6868-3p,
hsa-miR-6868-5p, hsa-miR-6871-5p, hsa-miR-6873-3p, hsa-miR-6873-5p, hsa-miR-6875-3p, hsa-miR-6878-5p, hsa-miR-6879-5p, hsa-miR-6881-3p, hsa-miR-6883-5p, hsa-miR-6884-5p, hsa-miR-6885-3p, hsa-miR-6887-3p, hsa-miR-6888-5p, hsa-miR-6890-3p, hsa-miR-6891-3p, hsa-miR-6892-3p, hsa-miR-6893-5p, hsa-miR-6895-3p, hsa-miR-7-5p, hsa-miR-7106-3p, hsa-miR-7106-5p, hsa-miR-7107-5p, hsa-miR-7109-3p, hsa-miR-7110-3p, hsa-miR-7111-3p,
hsa-miR-7112-3p, hsa-miR-7113-3p, hsa-miR-7151-3p, hsa-miR-7151-5p, hsa-miR-7154-5p, hsa-miR-7156-3p, hsa-miR-7157-5p, hsa-miR-7515, hsa-miR-759, hsa-miR-760, hsa-miR-761, hsa-miR-766-3p, hsa-miR-7702, hsa-miR-7703, hsa-miR-7843-5p, hsa-miR-7845-5p, hsa-miR-7853-5p, hsa-miR-7854-3p, hsa-miR-7855-5p, hsa-miR-7975, hsa-miR-7977, hsa-miR-8052, hsa-miR-8055, hsa-miR-8057, hsa-miR-8059,
hsa-miR-8064, hsa-miR-8070, hsa-miR-8073, hsa-miR-8082, hsa-miR-8085, hsa-miR-8485, hsa-miR-873-5p, hsa-miR-874-5p, hsa-miR-875-3p, hsa-miR-877-3p, hsa-miR-887-5p, hsa-miR-921, hsa-miR-922, hsa-miR-92a-2-5p, hsa-miR-92a-3p, hsa-miR-93-5p, hsa-miR-935, hsa-miR-937-5p, hsa-miR-939-3p, hsa-miR-939-5p, hsa-miR-940, hsa-miR-943, hsa-miR-944, hsa-miR-96-5p

microRNA set: sodium ion transmembrane transport (GO:0035725)
